# complex cortical dysplasia with other brain malformations 7

Organism: Saccharomyces cerevisiae S288C
Source: Alliance of Genome Resources disease annotations
Evidence codes: IEA electronic annotation; IMP mutant phenotype; ISS sequence or structural similarity

A complex cortical dysplasia with other brain malformations that is characterized by abnormalities in coritcal brain development that has material basis in autosomal dominant inheritance of heterozygous mutation in the tubulin beta 2B class IIb (TUBB2B) gene on chromosome 6p25.

Associated genes (2):
- TUB1 (alpha-tubulin TUB1): implicated via orthology, IEA based on Tuba8 (Mmu)
- TUB2 (beta-tubulin): implicated via orthology, IEA based on TUBB2B (Hsa), Tubb2b (Mmu) | implicated, IMP PMID:30674462; ISS based on TUBB2B (Hsa) PMID:25860149; ISS based on TUBB2B (Hsa) PMID:30674462

Identifier: DOID:0090132
Synonyms: CDCBM7; PMGYSA; polymicrogyria due to TUBB2B mutation; polymicrogyria, symmetric or asymmetric; TUBB2B-RELATED CORTICAL MALFORMATION
Parent terms: is a autosomal dominant disease; is a complex cortical dysplasia with other brain malformations
